Organism: Homo sapiens
Source: DISEASES (Jensen lab), knowledge channel; confidence from 1 to 5

Genes annotated directly (1):
- TPI1: confidence 5, MedlinePlus

Term: triosephosphate isomerase deficiency
A glucose metabolism disorder that is characterized by chronic haemolytic anaemia, cardiomyopathy, susceptibility to infections and severe neurological dysfunction, and has material basis in the triosephosphate isomerase enzyme (TPI1) gene inherited as an autosomal recessive trait.
Identifier: DOID:0050884
Synonyms: TPID; triose phosphate-isomerase deficiency
Parent terms: is a congenital nonspherocytic hemolytic anemia; is a glucose metabolism disease
